Organism: Homo sapiens
Source: Probes & Drugs

Targets (9):
- TDP1 (tyrosyl-DNA phosphodiesterase 1): biochemical pActivity 6.35
- MAPT (microtubule associated protein tau): biochemical pActivity 4.95
- GRM1 (glutamate metabotropic receptor 1): antagonist; biochemical pActivity 4.2; cellular pActivity 5.16
- BLM (BLM RecQ like helicase): biochemical pActivity 6.2
- KDM4E (lysine demethylase 4E): biochemical pActivity 4.55
- POLB (DNA polymerase beta): biochemical pActivity 4.65
- GRM2 (glutamate metabotropic receptor 2): biochemical pActivity 5.96
- FFP: biochemical pActivity 4.8
- ALDH1A1 (aldehyde dehydrogenase 1 family member A1): biochemical pActivity 4.4

Compound: AIDA
